basement membrane
Homo sapiens, Harmonizome dataset GO Cellular Component Annotations 2015

A thin layer of dense material found in various animal tissues interposed between the cells and the adjacent connective tissue. It consists of the basal lamina plus an associated layer of reticulin fibers. (Gene Ontology, GO_0005604)

Link: http://amigo.geneontology.org/amigo/term/GO:0005604
Set type: cellular component

Genes (73):
- ADAMTS1 (ADAM metallopeptidase with thrombospondin type 1 motif 1)
- ALB (albumin)
- ANXA2 (annexin A2)
- APLP1 (amyloid beta precursor like protein 1)
- CASK (calcium/calmodulin dependent serine protein kinase)
- CCDC80 (coiled-coil domain containing 80)
- CD151 (CD151 molecule (Raph blood group))
- COL17A1 (collagen type XVII alpha 1 chain)
- COL18A1 (collagen type XVIII alpha 1 chain)
- COL28A1 (collagen type XXVIII alpha 1 chain)
- COL2A1 (collagen type II alpha 1 chain)
- COL4A1 (collagen type IV alpha 1 chain)
- COL4A3 (collagen type IV alpha 3 chain)
- COL5A1 (collagen type V alpha 1 chain)
- COL7A1 (collagen type VII alpha 1 chain)
- COL8A2 (collagen type VIII alpha 2 chain)
- DAG1 (dystroglycan 1)
- DST (dystonin)
- EFEMP2 (EGF-like fibulin extracellular matrix protein 2)
- EGFL6 (EGF like domain multiple 6)
- EGFLAM (EGF like, fibronectin type III and laminin G domains)
- ERBIN (erbb2 interacting protein)
- FBLN1 (fibulin 1)
- FBN1 (fibrillin 1)
- FGF9 (fibroblast growth factor 9)
- FREM1 (FRAS1 related extracellular matrix 1)
- FREM2 (FRAS1 related extracellular matrix 2)
- FREM3 (FRAS1 related extracellular matrix 3)
- HMCN1 (hemicentin 1)
- ITGA6 (integrin subunit alpha 6)
- ITGB1 (integrin subunit beta 1)
- ITGB4 (integrin subunit beta 4)
- LAD1 (ladinin 1)
- LAMA1 (laminin subunit alpha 1)
- LAMA2 (laminin subunit alpha 2)
- LAMA3 (laminin subunit alpha 3)
- LAMA4 (laminin subunit alpha 4)
- LAMA5 (laminin subunit alpha 5)
- LAMB1 (laminin subunit beta 1)
- LAMB2 (laminin subunit beta 2)
- LAMB4 (laminin subunit beta 4)
- LAMC1 (laminin subunit gamma 1)
- LAMC3 (laminin subunit gamma 3)
- LOXL1 (lysyl oxidase like 1)
- LOXL2 (lysyl oxidase like 2)
- MATN2 (matrilin 2)
- MMRN2 (multimerin 2)
- NID1 (nidogen 1)
- NID2 (nidogen 2)
- NPNT (nephronectin)
- NTN1 (netrin 1)
- NTN4 (netrin 4)
- P3H2 (prolyl 3-hydroxylase 2)
- PAPLN (papilin, proteoglycan like sulfated glycoprotein)
- RELL2 (RELT like 2)
- RUNX1 (RUNX family transcription factor 1)
- SERPINF1 (serpin family F member 1)
- SMC3 (structural maintenance of chromosomes 3)
- SMOC1 (SPARC related modular calcium binding 1)
- SMOC2 (SPARC related modular calcium binding 2)
- SPARC (secreted protein acidic and cysteine rich)
- TGFBI (transforming growth factor beta induced)
- THBS2 (thrombospondin 2)
- THBS4 (thrombospondin 4)
- TIMP1 (TIMP metallopeptidase inhibitor 1)
- TIMP2 (TIMP metallopeptidase inhibitor 2)
- TIMP3 (TIMP metallopeptidase inhibitor 3)
- TINAG (tubulointerstitial nephritis antigen)
- TNC (tenascin C)
- USH2A (usherin)
- VWA1 (von Willebrand factor A domain containing 1)
- VWA2 (von Willebrand factor A domain containing 2)
- VWC2 (von Willebrand factor C domain containing 2)
